Organism: Homo sapiens
Source: Harmonizome dataset DisGeNET Gene-Disease Associations
Set type: disease
Association: gene-disease associations curated from genetic association studies
Measurement: genetic association by data aggregation from genome-wide association and other genetic association studies

Genes (24):
- AR (androgen receptor)
- CD99 (CD99 molecule (Xg blood group))
- CYP17A1 (cytochrome P450 family 17 subfamily A member 1)
- DMRT1 (doublesex and mab-3 related transcription factor 1)
- DMRT2 (doublesex and mab-3 related transcription factor 2)
- FANCA (FA complementation group A)
- FGF9 (fibroblast growth factor 9)
- HSD17B3 (hydroxysteroid 17-beta dehydrogenase 3)
- IL1B (interleukin 1 beta)
- MPZ (myelin protein zero)
- NR0B1 (nuclear receptor subfamily 0 group B member 1)
- NR5A1 (nuclear receptor subfamily 5 group A member 1)
- NR6A1 (nuclear receptor subfamily 6 group A member 1)
- ORC4 (origin recognition complex subunit 4)
- PMP22 (peripheral myelin protein 22)
- PRKX (protein kinase cAMP-dependent X-linked catalytic subunit)
- SOX9 (SRY-box transcription factor 9)
- SRD5A2 (steroid 5 alpha-reductase 2)
- SRY (sex determining region Y)
- SSRP1 (structure specific recognition protein 1)
- STS (steroid sulfatase)
- UBL4A (ubiquitin like 4A)
- WNT4 (Wnt family member 4)
- ZFY (zinc finger protein Y-linked)

Gene set: 46, Xy Female
Link: https://www.disgenet.org/browser/0/1/0/C0432470
